Organism: Homo sapiens
Source: DSigDB
Evidence: kinase inhibitor profiling, LINCS panel

Targets (42):
- NEK11 (NIMA related kinase 11): 2.0% of control activity at 10uM
- FLT3 (fms related receptor tyrosine kinase 3): 14.0% of control activity at 10uM
- FGR (FGR proto-oncogene, Src family tyrosine kinase): 8.4% of control activity at 10uM
- CSNK2A2 (casein kinase 2 alpha 2): 12.0% of control activity at 10uM
- BMPR1B (bone morphogenetic protein receptor type 1B): 13.0% of control activity at 10uM
- CAMK1 (calcium/calmodulin dependent protein kinase I): 14.0% of control activity at 10uM
- EPHB6 (EPH receptor B6): 3.6% of control activity at 10uM
- RAF1 (Raf-1 proto-oncogene, serine/threonine kinase): 3.4% of control activity at 10uM
- CLK2 (CDC like kinase 2): 10.0% of control activity at 10uM
- CDK19 (cyclin dependent kinase 19): 0.8% of control activity at 10uM
- SLK (STE20 like kinase): 15.0% of control activity at 10uM
- DDR2 (discoidin domain receptor tyrosine kinase 2): 15.0% of control activity at 10uM
- CDK8 (cyclin dependent kinase 8): 2.2% of control activity at 10uM
- RIPK2 (receptor interacting serine/threonine kinase 2): 8.3% of control activity at 10uM
- FYN (FYN proto-oncogene, Src family tyrosine kinase): 11.0% of control activity at 10uM
- MAP2K2 (mitogen-activated protein kinase kinase 2): 1.0% of control activity at 10uM
- LCK (LCK proto-oncogene, Src family tyrosine kinase): 3.2% of control activity at 10uM
- PTK6 (protein tyrosine kinase 6): 0.5% of control activity at 10uM
- SIK1 (salt inducible kinase 1): 2.6% of control activity at 10uM
- DDR1 (discoidin domain receptor tyrosine kinase 1): 1.6% of control activity at 10uM
- MAP2K5 (mitogen-activated protein kinase kinase 5): 0.2% of control activity at 10uM
- KIT (KIT proto-oncogene, receptor tyrosine kinase): 6.4% of control activity at 10uM; 0.1% of control activity at 10uM
- PDGFRA (platelet derived growth factor receptor alpha): 0.2% of control activity at 10uM
- SRMS (src-related kinase lacking C-terminal regulatory tyrosine and N-terminal myristylation sites): 0.1% of control activity at 10uM
- CSF1R (colony stimulating factor 1 receptor): 2.2% of control activity at 10uM
- TNK2 (tyrosine kinase non receptor 2): 8.2% of control activity at 10uM
- EIF2AK4 (eukaryotic translation initiation factor 2 alpha kinase 4): 1.0% of control activity at 10uM
- MAP3K20 (mitogen-activated protein kinase kinase kinase 20): 6.0% of control activity at 10uM
- PAK1 (p21 (RAC1) activated kinase 1): 11.0% of control activity at 10uM
- ABL1 (ABL proto-oncogene 1, non-receptor tyrosine kinase): 5.8% of control activity at 10uM; 1.2% of control activity at 10uM; 1.0% of control activity at 10uM; 7.0% of control activity at 10uM
- BRAF (B-Raf proto-oncogene, serine/threonine kinase): 0.0% of control activity at 10uM
- BLK (BLK proto-oncogene, Src family tyrosine kinase): 1.7% of control activity at 10uM
- SRC (SRC proto-oncogene, non-receptor tyrosine kinase): 9.2% of control activity at 10uM
- TGFBR2 (transforming growth factor beta receptor 2): 6.6% of control activity at 10uM
- TESK1 (testis associated actin remodelling kinase 1): 13.0% of control activity at 10uM
- MYLK4 (myosin light chain kinase family member 4): 15.0% of control activity at 10uM
- CSK (C-terminal Src kinase): 2.7% of control activity at 10uM
- RIOK2 (RIO kinase 2): 3.0% of control activity at 10uM
- MAP2K4 (mitogen-activated protein kinase kinase 4): 6.6% of control activity at 10uM
- MAP2K1 (mitogen-activated protein kinase kinase 1): 0.8% of control activity at 10uM
- ALK (ALK receptor tyrosine kinase): 14.0% of control activity at 10uM
- PDGFRB (platelet derived growth factor receptor beta): 0.0% of control activity at 10uM

Compound: PLX-4720
